# Vismodegib

Organism: Homo sapiens
Source: DSigDB
Evidence: ChEMBL activity

Targets (1):
- SHH (sonic hedgehog signaling molecule)
